HNF4G (hepatocyte nuclear factor 4 gamma)
Homo sapiens, ChEA3 tissue library, endocrine glands

Content: genes co-expressed with the factor in samples of this tissue

Co-expressed genes (300):
KCTD4, DDX21, PLK2, TFAP2A, MTFR2, KIF14, ABCA12, IARS1, CH17-296N19.1, KIF20B, SMC4, AC125634.1, NOC3L, SERTAD4, RACGAP1, KIF11, RAD51AP1, SLCO1B3, HKDC1, TPT1P5, RP11-729L2.2, MSANTD3, CDCA4, LBR, RRAS2,
EXT1, HAVCR1, CEP55, ECT2, ANLN, PRKDC, SHCBP1, FLG, ANKRD33B, CENPF, TFAM, AC243687.1, TGS1, ASPM, RAD54B, RP11-383G6.4, SLCO1B7, CDCA2, SNX25P1, TTK, CDKN2A, ARSL, FIGN, UCK2, FLNA,
DDX18, FANCI, NCAPH, NCAPG, NLGN1, NRAS, NIBAN1, SACK1D, ABCE1, SPRTN, KIFC1, CPNE7, PLK4, IQGAP3, ITGB1, CIP2A, CDC25C, HEATR1, RP11-697E2.7, MGAT5B, RP11-96O20.4, AIMP1P2, SKA3, DEPDC1, MCM2,
NUP188, MASTL, GAS2L3, ARHGAP11A, ALPK2, SLC17A3, PIP5K1A, IL31RA, UBASH3B, MKI67, CCNA2, ZIC2, RP11-805F19.4, NCAPD2, SH2D5, FJX1, FEN1, TPX2, RP11-356M20.1, MYC, URB2, PTPN14, CENPE, NPM1, POLR3G,
PKHD1, NKX3-2, MCM4, POLQ, AC013444.1, ERCC6L, NCEH1, GBX2, KIRREL1, RTL3, CDCA8, TOP2A, KIF18B, NEK2P4, RP11-529K1.3, RP13-644M16.5, ENO1, TMPO, IPO9, ANAPC1, ASAP1, JPT2, KIF2C, SP140, GALNT14,
CPA6, NEK6, SRFBP1, CHUK, KCNMA1, PKM, SLC20A1, RP11-493E3.1, SEPTIN14P12, SET, NOL11, RP4-576H24.4, TRIM80P, NKX2-5, CCDC138, S100A2, HJURP, TRNP1, BNC1, SLC7A5, KIF4A, KIF23, BCO1, RP11-30L15.4, CATSPERQ,
INTS8, MAK16, SLC25A32, RP11-564D11.3, AP000295.9, TOPBP1, TM4SF19, KPNB1, DEPDC7, RP11-49I11.2, MTHFD2, ZIC5, FERRY3, TICRR, RP11-146E13.5, SIRPB1, BICC1, DIAPH3, EVI2A, ALX4, FERP1, GGH, ARL4C, ZNF281, LMNB2,
PKMP2, TUBA1C, SPAG5, ZWINT, HS3ST3A1, C9orf40, NYX, SLC7A1, TAS2R2, MYBL2, GINS1, ADAMTS3, SLCO1B1, NTN1, SLC35F2, ELFN2, PAPPA2, IRAK1, PAX2, PLEC, PTBP3, CCDC18, C8orf88, KIF20A, CDCA5,
RP3-472M2.2, RP11-381E24.1, MIS18BP1, RP11-253M7.3, RUMY2, POP1, IPO11, CSE1L, CKS1BP3, FOXA1, CENPU, MCMBP, DHFR, KIF15, LRRN4, RP11-10G12.1, WWTR1, LRRC40, KAAG1, PARP1P1, G2E3, RIPK2, C4orf46, CHORDC1, SSR3,
NAA15, SIRPD, UTP20, LRRC8E, ATAD2, AC108463.2, CYP2J2, HNRNPA1P49, RFC5, UHMK1, TGIF2P1, BAIAP2L2, NCAPG2, NEMP1, SNRPEP4, DNMT1, RP4-576H24.2, ESPL1, PAX6, ILDR2, WDR43, CLCA3P, UGT2B7, ALYREF, IKBIP,
BASP1P1, MCM10, RP11-157K17.5, PABPC1, VIRMA, WRAP53, ZNF668, UHRF1, R3HCC1L, DNA2, CUL2, MTCL3, RP3-468K18.6, POLD1, QSOX2, RP11-463D19.2, NOLC1, LAMB3, RP11-212D19.4, RP11-598P20.3, PRKCE, ZNF8-ERVK3-1, USP43, VBP1, TNFRSF11A,
FIGNL1, LRPPRC, CTD-3092A11.3, EIF4A1, C18orf54, FOSL1, SAPCD2, GPR45, DCAF13, RGS20, AFG2B, GEMIN5, MCM6, VN1R81P, CLIC4, FOXM1, ACTG1, CHST3, LY6K, ANKRD36BP1, RP11-119H12.4, YWHAZ, SLC1A5, CCNB2, WDR36
